# carboxylic ester hydrolase activity

Organism: Dictyostelium discoideum
Source: Gene Ontology annotations
Aspect: molecular function
Evidence codes: IBA biological aspect of ancestor; IEA electronic annotation

Catalysis of the hydrolysis of a carboxylic ester bond.

Genes annotated directly (2):
- DDB_G0278415 (hypothetical protein): enables, IBA
- DDB_G0283799 (hypothetical protein): enables, IBA

Genes annotated directly: enables, IEA (4):
DDB_G0273219, DDB_G0273703, DDB_G0275371, DDB_G0287647

Further genes annotated to more specific terms (40):
- DDB_G0277631 (hypothetical protein)
- leuS (leucine-tRNA ligase)
- dgat1 (diacylglycerol O-acyltransferase 1)
- mileS (isoleucine-tRNA ligase)
- DDB_G0272142 (hypothetical protein)
- abhd (abhydrolase domain-containing protein)
- DDB_G0277723 (carboxylic ester hydrolase)
- DDB_G0268346 (patatin family protein)
- phaZ (PHB depolymerase)
- pgl (hypothetical protein)
- DDB_G0283595 (patatin family protein)
- DDB_G0291344 (carboxylesterase, type B family protein)
- DDB_G0292110 (patatin family protein)
- rgn (senescence marker protein-30 family protein)
- malaS (alanine-tRNA ligase)
- DDB_G0272785 (hypothetical protein)
- DDB_G0292774 (hypothetical protein)
- mleuS (leucine-tRNA ligase)
- DDB_G0290225 (patatin family protein)
- wdr85 (WD40 repeat-containing protein)
- DDB_G0286581 (hypothetical protein)
- DDB_G0292858 (patatin family protein)
- alaS (alanine-tRNA ligase)
- plaA (calcium-independent PLA2)
- DDB_G0285555 (hypothetical protein)
- DDB_G0276969 (hypothetical protein)
- valS2 (valine-tRNA ligase)
- valS1 (valine-tRNA ligase)
- DDB_G0268796 (hypothetical protein)
- DDB_G0279717 (carboxylesterase, type B family protein)
- ppme1 (protein phosphatase methylesterase 1)
- DDB_G0283551 (patatin family protein)
- DDB_G0280507 (hypothetical protein)
- DDB_G0283553 (patatin family protein)
- ileS (isoleucine-tRNA ligase)
- DDB_G0279227 (hypothetical protein)
- DDB_G0283087 (carboxylesterase, type B family protein)
- dtd (D-tyrosyl-tRNA deacylase)
- DDB_G0289259 (hypothetical protein)
- DDB_G0292340 (patatin family protein)

Identifier: GO:0052689
Parent terms: is a hydrolase activity, acting on ester bonds
Child terms with annotated genes: aminoacyl-tRNA deacylase activity (10); peptidyl-tRNA hydrolase activity (4); cholinesterase activity (1); gluconolactonase activity (1); A2-type glycerophospholipase activity (9); sterol ester esterase activity (2); triacylglycerol lipase activity (3); 6-phosphogluconolactonase activity (1); short-chain carboxylesterase activity (1); monoacylglycerol lipase activity (1); poly(3-hydroxybutyrate) depolymerase activity (1); acyloxyacyl hydrolase activity (1); protein methylesterase activity (1); diphthine methylesterase activity (1); carboxylesterase activity (5)
